Pseudothermotoga lettingae TMO: curated Gene Ontology annotations
Source: UniProt-GOA
Evidence codes: ISS sequence or structural similarity

glycerol metabolic process (biological process, GO:0006071)
- glpK (Glycerol kinase): involved in, ISS

glycerol kinase activity (molecular function, GO:0004370)
- glpK: enables, ISS
